Organism: Homo sapiens
Source: Harmonizome dataset HMDB Metabolites of Enzymes
Set type: metabolite
Association: protein-metabolite associations by manual literature curation
Measurement: association by literature curation

Genes (39):
- B3GALT5 (beta-1,3-galactosyltransferase 5)
- B3GNT5 (UDP-GlcNAc:betaGal beta-1,3-N-acetylglucosaminyltransferase 5)
- CD1A (CD1a molecule)
- CD1B (CD1b molecule)
- CD1C (CD1c molecule)
- CD1D (CD1d molecule)
- CD1E (CD1e molecule)
- CPTP (ceramide-1-phosphate transfer protein)
- GBA2 (glucosylceramidase beta 2)
- GBGT1 (globoside alpha-1,3-N-acetylgalactosaminyltransferase 1 (FORS blood group))
- GLTP (glycolipid transfer protein)
- GLTPD2 (glycolipid transfer protein domain containing 2)
- GM2A (ganglioside GM2 activator)
- GPAA1 (glycosylphosphatidylinositol anchor attachment 1)
- LBP (lipopolysaccharide binding protein)
- NPC2 (NPC intracellular cholesterol transporter 2)
- PIGA (phosphatidylinositol glycan anchor biosynthesis class A)
- PIGB (phosphatidylinositol glycan anchor biosynthesis class B)
- PIGC (phosphatidylinositol glycan anchor biosynthesis class C)
- PIGF (phosphatidylinositol glycan anchor biosynthesis class F)
- PIGG (phosphatidylinositol glycan anchor biosynthesis class G (EMM blood group))
- PIGH (phosphatidylinositol glycan anchor biosynthesis class H)
- PIGK (phosphatidylinositol glycan anchor biosynthesis class K)
- PIGL (phosphatidylinositol glycan anchor biosynthesis class L)
- PIGM (phosphatidylinositol glycan anchor biosynthesis class M)
- PIGN (phosphatidylinositol glycan anchor biosynthesis class N)
- PIGO (phosphatidylinositol glycan anchor biosynthesis class O)
- PIGP (phosphatidylinositol glycan anchor biosynthesis class P)
- PIGQ (phosphatidylinositol glycan anchor biosynthesis class Q)
- PIGS (phosphatidylinositol glycan anchor biosynthesis class S)
- PIGT (phosphatidylinositol glycan anchor biosynthesis class T)
- PIGU (phosphatidylinositol glycan anchor biosynthesis class U)
- PIGV (phosphatidylinositol glycan anchor biosynthesis class V)
- PIGW (phosphatidylinositol glycan anchor biosynthesis class W)
- PIGX (phosphatidylinositol glycan anchor biosynthesis class X)
- PIGY (phosphatidylinositol glycan anchor biosynthesis class Y)
- PIGZ (phosphatidylinositol glycan anchor biosynthesis class Z (Gwada blood group))
- PLEKHA8 (pleckstrin homology domain containing A8)
- PLEKHA8P1 (pleckstrin homology domain containing A8 pseudogene 1)

Gene set: Ganglioside GD1a (d18:1/24:1(15Z))
Link: http://www.hmdb.ca/metabolites/HMDB11803
